# MP:0003412 abnormal afterhyperpolarization

Organism: Mus musculus
Source: Enrichr library MGI Mammalian Phenotype 2017
Set type: genes associated with a phenotype

Genes (10):
Dpp6 Hcn2 Kcnab1 Kcnab2 Kcnc2 Kcnn2 Kcnq2 Kcnq3 Kcnq5 Scn11a
